# Odontogenic Cysts

Organism: Homo sapiens
Source: DisGeNET, all sources
Class: Disease or Syndrome

Score below 0.1, mostly text-mined (29):
PTCH1, BCL2, PCNA, TP53, PDPN, MAML2, BMP4, BSG, CASP3, CDKN2A, FGF8, GLI1, HIF1A, IL1A, IL10, MDM2, MKI67, NOTCH1, RPE65, SOX2, TNF, TP73, UVRAG, TP63, HPSE,
CKAP4, CCL28, AIDA, ARHGAP24

UMLS: C0028879
